BIOCARTA_BTG2_PATHWAY
Rattus norvegicus, MSigDB C2, Enrichment Map gene sets

Note: members projected from human orthologs

Genes (11):
Btg1, Btg2, Ccnd1, Chaf1a, Chaf1b, Fgf1, Hoxb9, Ngf, Prmt1, Rb1, Tp53
